RPS28
Homo sapiens, Harmonizome dataset NURSA Protein-Protein Interactions

ribosomal protein S28. Ribosomes, the organelles that catalyze protein synthesis, consist of a small 40S subunit and a large 60S subunit. Together these subunits are composed of 4 RNA species and approximately 80 structurally distinct proteins. This gene encodes a ribosomal protein that is a component of the 40S subunit. The protein belongs to the S28E family of ribosomal proteins. It is located in the cytoplasm. As is typical for genes encoding ribosomal proteins, there are multiple processed pseudogenes of this gene dispersed through the genome. [provided by RefSeq, Jul 2008] (NCBI Entrez Gene Database, 6234)

Link: http://www.ncbi.nlm.nih.gov/gene/6234
Set type: interacting protein
Association: protein-protein associations by co-occurrence of proteins in complexes recovered using IP-MS
Measurement: protein complex by immuno-precipitation followed by mass spectrometry

Genes (1):
- ATF7IP (activating transcription factor 7 interacting protein)
